Compound: RO-3306
Species: Homo sapiens
Database: DSigDB
Evidence: kinase inhibitor profiling, LINCS panel

Targets (48):
- PRKCD (protein kinase C delta): 2.4% of control activity at 10uM
- CSNK1G2 (casein kinase 1 gamma 2): 9.0% of control activity at 10uM
- CLK1 (CDC like kinase 1): 0.4% of control activity at 10uM
- PRKX (protein kinase cAMP-dependent X-linked catalytic subunit): 3.6% of control activity at 10uM
- CLK4 (CDC like kinase 4): 0.5% of control activity at 10uM
- HIPK4 (homeodomain interacting protein kinase 4): 8.6% of control activity at 10uM
- DMPK (DM1 protein kinase): 0.9% of control activity at 10uM
- FLT3 (fms related receptor tyrosine kinase 3): 6.6% of control activity at 10uM; 11.0% of control activity at 10uM
- BMPR2 (bone morphogenetic protein receptor type 2): 6.4% of control activity at 10uM
- RPS6KA4 (ribosomal protein S6 kinase A4): 2.5% of control activity at 10uM
- STK17B (serine/threonine kinase 17b): 0.2% of control activity at 10uM
- CIT (citron rho-interacting serine/threonine kinase): 0.2% of control activity at 10uM
- DYRK1A (dual specificity tyrosine phosphorylation regulated kinase 1A): 0.0% of control activity at 10uM
- MAPKAPK2 (MAPK activated protein kinase 2): 11.0% of control activity at 10uM
- HIPK3 (homeodomain interacting protein kinase 3): 12.0% of control activity at 10uM
- ROCK2 (Rho associated coiled-coil containing protein kinase 2): 9.9% of control activity at 10uM
- STK33 (serine/threonine kinase 33): 1.6% of control activity at 10uM
- STK17A (serine/threonine kinase 17a): 0.1% of control activity at 10uM
- TAOK1 (TAO kinase 1): 14.0% of control activity at 10uM
- MAP4K4 (mitogen-activated protein kinase kinase kinase kinase 4): 12.0% of control activity at 10uM
- AAK1 (AP2 associated kinase 1): 7.6% of control activity at 10uM
- MAP3K19 (mitogen-activated protein kinase kinase kinase 19): 0.6% of control activity at 10uM
- DYRK2 (dual specificity tyrosine phosphorylation regulated kinase 2): 8.0% of control activity at 10uM
- MYLK (myosin light chain kinase): 13.0% of control activity at 10uM
- PIK3CG (phosphatidylinositol-4,5-bisphosphate 3-kinase catalytic subunit gamma): 15.0% of control activity at 10uM
- PKN2 (protein kinase N2): 9.9% of control activity at 10uM
- HASPIN (histone H3 associated protein kinase): 0.3% of control activity at 10uM
- ROCK1 (Rho associated coiled-coil containing protein kinase 1): 9.8% of control activity at 10uM
- IRAK1 (interleukin 1 receptor associated kinase 1): 7.1% of control activity at 10uM
- CDC42BPB (CDC42 binding protein kinase beta): 9.6% of control activity at 10uM
- CSNK2A1 (casein kinase 2 alpha 1): 8.0% of control activity at 10uM
- BMP2K (BMP2 inducible kinase): 1.2% of control activity at 10uM
- DYRK1B (dual specificity tyrosine phosphorylation regulated kinase 1B): 0.0% of control activity at 10uM
- RPS6KA5 (ribosomal protein S6 kinase A5): 10.0% of control activity at 10uM
- PIM1 (Pim-1 proto-oncogene, serine/threonine kinase): 9.9% of control activity at 10uM
- DAPK3 (death associated protein kinase 3): 9.4% of control activity at 10uM
- CDK7 (cyclin dependent kinase 7): 1.8% of control activity at 10uM
- CLK2 (CDC like kinase 2): 2.9% of control activity at 10uM
- MAP4K2 (mitogen-activated protein kinase kinase kinase kinase 2): 8.8% of control activity at 10uM
- CSNK2A2 (casein kinase 2 alpha 2): 1.2% of control activity at 10uM
- PHKG2 (phosphorylase kinase catalytic subunit gamma 2): 11.0% of control activity at 10uM
- CSNK1G3 (casein kinase 1 gamma 3): 10.0% of control activity at 10uM
- MAPK15 (mitogen-activated protein kinase 15): 2.0% of control activity at 10uM
- CLK3 (CDC like kinase 3): 1.2% of control activity at 10uM
- RIOK1 (RIO kinase 1): 8.7% of control activity at 10uM
- GAK (cyclin G associated kinase): 4.0% of control activity at 10uM
- SGK1 (serum/glucocorticoid regulated kinase 1): 14.0% of control activity at 10uM
- MELK (maternal embryonic leucine zipper kinase): 14.0% of control activity at 10uM
